GO term: double-stranded/single-stranded junction telomeric DNA binding
Species: Homo sapiens
Database: Gene Ontology annotations
Description: Binding to a junction formed at the point where double-stranded telomeric DNA becomes a single-stranded G-rich telomeric DNA 3' overhang.
Identifier: GO:0090655
Parent terms: is a double-strand/single-strand DNA junction binding; is a telomeric repeat DNA binding
Aspect: molecular function
Evidence codes: IDA direct assay

Complexes and other annotated entities (1):
- Shelterin complex: enables, IDA PMID:21852327
